# Atg1/ULK1 kinase complex (GO:1990316)

Organism: Homo sapiens
Source: miEAA, GO Annotations indirect mature

microRNAs (290):
hsa-let-7a-5p, hsa-let-7b-5p, hsa-let-7c-5p, hsa-let-7d-5p, hsa-let-7e-5p, hsa-let-7f-5p, hsa-let-7g-5p, hsa-let-7i-5p, hsa-miR-106a-3p, hsa-miR-106a-5p, hsa-miR-106b-5p, hsa-miR-10b-5p, hsa-miR-1184, hsa-miR-1205, hsa-miR-1207-5p, hsa-miR-122-5p, hsa-miR-1233-5p, hsa-miR-1249-5p, hsa-miR-1257, hsa-miR-1262, hsa-miR-1271-5p, hsa-miR-1293, hsa-miR-1299, hsa-miR-1301-3p, hsa-miR-130a-5p,
hsa-miR-130b-3p, hsa-miR-1321, hsa-miR-133a-3p, hsa-miR-133b, hsa-miR-140-5p, hsa-miR-142-5p, hsa-miR-145-5p, hsa-miR-149-3p, hsa-miR-149-5p, hsa-miR-16-5p, hsa-miR-17-3p, hsa-miR-17-5p, hsa-miR-181a-2-3p, hsa-miR-181a-5p, hsa-miR-181b-5p, hsa-miR-181c-5p, hsa-miR-181d-5p, hsa-miR-182-5p, hsa-miR-1825, hsa-miR-186-5p, hsa-miR-1909-3p, hsa-miR-193b-3p, hsa-miR-193b-5p, hsa-miR-196a-5p, hsa-miR-196b-5p,
hsa-miR-197-3p, hsa-miR-1973, hsa-miR-199a-5p, hsa-miR-199b-5p, hsa-miR-19b-3p, hsa-miR-203b-3p, hsa-miR-20a-5p, hsa-miR-20b-5p, hsa-miR-224-3p, hsa-miR-23a-3p, hsa-miR-23b-3p, hsa-miR-23c, hsa-miR-299-3p, hsa-miR-301a-5p, hsa-miR-301b-5p, hsa-miR-302a-3p, hsa-miR-302b-3p, hsa-miR-302c-3p, hsa-miR-302d-3p, hsa-miR-302e, hsa-miR-30a-3p, hsa-miR-30d-3p, hsa-miR-30e-3p, hsa-miR-31-5p, hsa-miR-3126-5p,
hsa-miR-3130-5p, hsa-miR-3135b, hsa-miR-3158-5p, hsa-miR-3170, hsa-miR-3173-3p, hsa-miR-3179, hsa-miR-3187-3p, hsa-miR-3202, hsa-miR-320a-3p, hsa-miR-320b, hsa-miR-320c, hsa-miR-320d, hsa-miR-320e, hsa-miR-329-5p, hsa-miR-335-5p, hsa-miR-34a-5p, hsa-miR-34c-5p, hsa-miR-3606-5p, hsa-miR-3609, hsa-miR-3616-5p, hsa-miR-363-5p, hsa-miR-3663-5p, hsa-miR-3688-5p, hsa-miR-3692-3p, hsa-miR-372-3p,
hsa-miR-373-3p, hsa-miR-375-3p, hsa-miR-377-5p, hsa-miR-3912-5p, hsa-miR-3915, hsa-miR-3928-3p, hsa-miR-423-5p, hsa-miR-425-3p, hsa-miR-4257, hsa-miR-4265, hsa-miR-4266, hsa-miR-4271, hsa-miR-4277, hsa-miR-4281, hsa-miR-4296, hsa-miR-4300, hsa-miR-4322, hsa-miR-4429, hsa-miR-4433a-5p, hsa-miR-4433b-5p, hsa-miR-4435, hsa-miR-4436b-5p, hsa-miR-4443, hsa-miR-4455, hsa-miR-4458,
hsa-miR-4464, hsa-miR-4474-3p, hsa-miR-4476, hsa-miR-4482-5p, hsa-miR-4483, hsa-miR-4487, hsa-miR-4491, hsa-miR-449a, hsa-miR-449b-5p, hsa-miR-4500, hsa-miR-4505, hsa-miR-4522, hsa-miR-4533, hsa-miR-4640-5p, hsa-miR-4657, hsa-miR-4660, hsa-miR-4684-3p, hsa-miR-4695-5p, hsa-miR-4701-3p, hsa-miR-4701-5p, hsa-miR-4707-5p, hsa-miR-4714-5p, hsa-miR-4716-5p, hsa-miR-4725-3p, hsa-miR-4725-5p,
hsa-miR-4726-5p, hsa-miR-4728-5p, hsa-miR-4732-3p, hsa-miR-4739, hsa-miR-4747-5p, hsa-miR-4748, hsa-miR-4755-3p, hsa-miR-4756-5p, hsa-miR-4757-5p, hsa-miR-4763-3p, hsa-miR-4779, hsa-miR-4781-3p, hsa-miR-4790-3p, hsa-miR-4795-5p, hsa-miR-4796-3p, hsa-miR-484, hsa-miR-504-3p, hsa-miR-5047, hsa-miR-5093, hsa-miR-515-5p, hsa-miR-5189-3p, hsa-miR-518a-5p, hsa-miR-5193, hsa-miR-5195-3p, hsa-miR-5196-5p,
hsa-miR-5197-5p, hsa-miR-519d-3p, hsa-miR-519d-5p, hsa-miR-519e-5p, hsa-miR-520a-3p, hsa-miR-520b-3p, hsa-miR-520c-3p, hsa-miR-520d-3p, hsa-miR-520e-3p, hsa-miR-520f-3p, hsa-miR-526b-3p, hsa-miR-527, hsa-miR-548ah-5p, hsa-miR-548au-3p, hsa-miR-548aw, hsa-miR-548s, hsa-miR-5587-3p, hsa-miR-5589-5p, hsa-miR-5590-3p, hsa-miR-5591-5p, hsa-miR-5695, hsa-miR-5697, hsa-miR-573, hsa-miR-574-5p, hsa-miR-5787,
hsa-miR-584-3p, hsa-miR-586, hsa-miR-588, hsa-miR-593-3p, hsa-miR-595, hsa-miR-6073, hsa-miR-6086, hsa-miR-6090, hsa-miR-6124, hsa-miR-6128, hsa-miR-6131, hsa-miR-622, hsa-miR-626, hsa-miR-636, hsa-miR-644a, hsa-miR-6508-3p, hsa-miR-6509-3p, hsa-miR-651-5p, hsa-miR-6510-5p, hsa-miR-6512-3p, hsa-miR-6515-5p, hsa-miR-656-5p, hsa-miR-660-3p, hsa-miR-663b, hsa-miR-6720-5p,
hsa-miR-6721-5p, hsa-miR-6722-3p, hsa-miR-6726-5p, hsa-miR-6736-5p, hsa-miR-6741-5p, hsa-miR-6744-3p, hsa-miR-6745, hsa-miR-6747-3p, hsa-miR-6748-5p, hsa-miR-6752-3p, hsa-miR-6756-5p, hsa-miR-6759-5p, hsa-miR-6763-3p, hsa-miR-6766-5p, hsa-miR-6769a-5p, hsa-miR-6769b-5p, hsa-miR-6771-5p, hsa-miR-6776-5p, hsa-miR-6778-3p, hsa-miR-6778-5p, hsa-miR-6780b-5p, hsa-miR-6783-5p, hsa-miR-6785-5p, hsa-miR-6791-3p, hsa-miR-6793-5p,
hsa-miR-6797-5p, hsa-miR-6801-3p, hsa-miR-6804-5p, hsa-miR-6809-5p, hsa-miR-6810-3p, hsa-miR-6814-5p, hsa-miR-6815-3p, hsa-miR-6818-3p, hsa-miR-6827-5p, hsa-miR-6829-3p, hsa-miR-6836-3p, hsa-miR-6843-3p, hsa-miR-6847-5p, hsa-miR-6848-3p, hsa-miR-6849-3p, hsa-miR-6855-5p, hsa-miR-6864-5p, hsa-miR-6870-3p, hsa-miR-6875-5p, hsa-miR-6876-3p, hsa-miR-6876-5p, hsa-miR-6878-3p, hsa-miR-6883-5p, hsa-miR-6890-5p, hsa-miR-6891-5p,
hsa-miR-6894-5p, hsa-miR-6895-3p, hsa-miR-7108-5p, hsa-miR-7154-3p, hsa-miR-7515, hsa-miR-765, hsa-miR-766-5p, hsa-miR-7973, hsa-miR-8081, hsa-miR-875-3p, hsa-miR-891a-3p, hsa-miR-920, hsa-miR-93-5p, hsa-miR-96-5p, hsa-miR-98-5p
